# cytoplasmic side of nuclear pore

Organism: Gallus gallus
Source: Gene Ontology annotations
Aspect: cellular component
Evidence codes: IEA electronic annotation

The side of the nuclear pore complex (NPC) that faces the cytoplasm.

Genes annotated directly (1):
- NUP214 (nucleoporin 214): located in, IEA

Identifier: GO:1990876
Synonyms: cytoplasmic side of NPC; cytoplasmic side of nuclear pore complex; cytoplasmic side of nucleopore
Parent terms: is a cellular anatomical structure; part of nuclear pore
